Disease: Lyme disease
Species: Rattus norvegicus
Database: Rat Genome Database disease ontology annotations
Description: A primary bacterial infectious disease that results in infection, has material basis in Borrelia burgdorferi, which is transmitted by blacklegged tick (Ixodes scapularis) or transmitted by western blacklegged tick (Ixodes pacificus). The infection has symptom fever, has symptom headache, has symptom fatigue, and has symptom skin rash called erythema migrans. If left untreated, infection can spread to joints, the heart, and the nervous system.
Identifier: DOID:11729
Synonyms: Bannwarth syndrome; Bannworth's syndrome; Lyme arthritis; Lyme borreliosis; neuroborreliosis; neurological Lyme disease
Parent terms: is a primary bacterial infectious disease; is a Tick-Borne Diseases; is a Borrelia Infections
Child terms with annotated genes: Lyme Neuroborreliosis (4)
Evidence codes: ISO sequence orthology

Genes annotated directly (5):
- Cxcr2 (C-X-C motif chemokine receptor 2): severity, ISO PMID:12847259
- Ccl20 (C-C motif chemokine ligand 20): ISO PMID:23371320
- Nod2 (nucleotide-binding oligomerization domain containing 2): ISO PMID:21387014
- Mir146a (microRNA 146a): exacerbates, ISO PMID:24967703
- Plaur (plasminogen activator, urokinase receptor): ISO PMID:19461880

Further genes annotated to more specific terms (4):
Ccl2, Cd40, Cd40lg, Il1b
